# Adenoviral infections

Organism: Homo sapiens
Source: DisGeNET, all sources
Class: Disease or Syndrome

Score below 0.1, mostly text-mined (78):
CXADR, TP53, CD46, TNFSF10, CDKN2A, CDX2, H3P10, XIAP, AQP1, ARR3, BCKDHB, CASP8, CASR, CD40, CDKN1A, CEACAM5, CPT1A, CYP2E1, DEFA1, DEFB4A, DES, RCAN1, DUSP6, ERBB2, F10,
FGFR4, G6PC1, HGF, FOXA1, HSPE1, CXCL8, IL18, ITGB5, LCN1, LGALS4, SMAD4, MMP16, MT-CO2, PCK2, SERPINB9, PIK3CA, PRKAR1A, PTGS2, RB1, RELA, SNORA73A, RORA, S100A6, CCL2, SPG7,
STAT3, SYT1, TEK, TMSB4X, TNF, UBE2N, UCP2, VEGFA, IRS2, TNFRSF10B, TNFRSF10A, MAPKAPK2, NR1I3, TRIM13, YAP1, FTCD, IL24, ZMYND10, LRRC8A, GORASP1, WNK1, LRRC15, LINC01194, HNP1, CXADRP1,
DEFA1B, DEFB4B, MTCO2P12

UMLS: C0851887
